Gene list: BL2178 (RICTOR)
Species: Homo sapiens
Database: Harmonizome dataset NURSA Protein Complexes
Set type: protein complex
Association: protein-protein complex associations by identification of protein in complex recovered using IP-MS
Measurement: protein complex by immuno-precipitation followed by mass spectrometry

Genes (183):
TCOF1, SPTAN1, IRF2BP1, GALK1, PDZD8, FLNC, UHRF1, ZBTB21, CDC5L, PCMT1, PRDX1, PFKP, MFAP1, EFTUD2, ALDOA, FLNA, ZFC3H1, SMC3, SLC25A6, LMNA, RPS14, TKT, RPS27A, PC, GAN,
MYH11, SAMD1, DDX5, MPRIP, EML3, HCFC1, RAI1, FASN, NUMA1, TRIM29, SRRT, HNRNPR, RAF1, RBM14, YWHAZ, KIF14, PLEC, DDB1, ECPAS, EPRS1, KPNB1, MTREX, SAMHD1, MATR3, GTF2I,
PARP1, FLNB, CPS1, HNRNPAB, DDX17, ACTC1, GAPDH, TUBA1B, POLR1B, RPS3, ACTB, MYL12A, HNRNPUL2, RBM25, CEP170, SNRNP200, MTOR, NAT10, SMC1A, TUBB, MYO18A, EEF1B2P3, HSP90B1, MARK2, YWHAE,
DNTTIP2, PYGM, NPEPPS, HSP90AB1, PGD, MKI67, RPS25, CLTC, ELOA, HSPA9, SFPQ, IQGAP1, RAI14, HSD17B4, DYNC1H1, CAD, FUBP1, RBM39, MYO1E, H2AC8, EEF1A2, HSPA1L, SF3B3, RICTOR, VCP,
CTSD, HCFC2, WASHC2A, IRF2BPL, PBRM1, RPL31, HNRNPC, HSP90AA1, PYGB, DDX20, MYO9B, ZHX3, CAND1, HSPA1B, HNRNPU, RRBP1, PRMT5, CLTCL1, GCN1, GTF3C1, TANC2, CHD4, POLR1A, RPL11, MAP3K1,
SLC25A4, CCAR2, MYL6, RPL23A, XPO1, DDX24, GATAD2B, SF3B1, RPL7, INPP5E, SEC16A, RPS18, HECTD1, XRCC6, MAPKAP1, HNRNPM, NUP214, PFKL, FBXO11, RB1CC1, SNX33, TUBB4B, EXOSC10, RPS16, RAD21,
ACTN4, CBX4, OSBP, RPS6, HSPA5, HSPB1, CDC42BPG, TOP1, TOP2A, RPL8, DSP, TUBA3E, MTHFD1, ESCO1, HSPA6, NUBP2, WIZ, UGDH, VIM, SPTBN1, MYH9, DCD, GSN, HSPA8, PKM,
KIF4A, HADHA, MARS1, IARS1, ACTBL2, C4B, ACTG1, CAMSAP2
